Disease: combined D-2- and L-2-hydroxyglutaric aciduria
Species: Mus musculus
Database: Alliance of Genome Resources disease annotations
Description: A 2-hydroxyglutaric aciduria characterized by neonatal-onset encephalopathy with severe hypotonia, intractable seizures, respiratory distress, and lack of psychomotor development resulting in early death that has material basis in homozygous or compound heterozygous mutation in the SLC25A1 gene on chromosome 22q11.21.
Identifier: DOID:0111619
Synonyms: combined D-2-hydroxyglutaric acidemia and L-2-hydroxyglutaric acidemia; combined D-2-hydroxyglutaric aciduria and L-2-hydroxyglutaric aciduria; combined D,L-2-hydroxyglutaric aciduria; D2L2AD; D,L-2-HGA; D,L-2-hydroxyglutaric acidemia
Parent terms: is a 2-hydroxyglutaric aciduria; is a autosomal recessive disease
Evidence codes: IEA electronic annotation

Associated genes (1):
- Slc25a1 (solute carrier family 25 (mitochondrial carrier, citrate transporter), member 1): implicated via orthology, IEA based on SLC25A1 (Hsa), sea (Dme)
